Organism: Caenorhabditis elegans
Source: WormEnrichr library Coexpression Predicted GO Biological Process 2018
Set type: genes predicted for the term from their co-expression with genes already linked to it

Genes (200):
F13D11.3, zipt-13, ucr-1, spp-3, F32H5.1, cox-4, rps-14, timm-23, csq-1, haao-1, rpl-22, alp-1, tpi-1, cyn-3, bas-1, nduv-2, dpy-8, kat-1, sqt-2, pgk-1, rsl-24D1, mrpl-55, aat-6, vha-14, oatr-1,
sqt-1, C18B2.5, Y116A8C.30, vha-16, act-5, rpl-35, daf-31, mec-5, Y39B6A.34, asg-2, mans-2, tin-13, aqp-1, rpl-15, let-754, romo-1, rps-23, asg-1, R102.4, ndab-1, rpl-26, Y47G6A.19, T27E9.2, mlc-2, gsto-1,
got-1.2, wah-1, rpl-13A, slc-36.2, skr-3, nspg-6, atp-3, rpl-36, gta-1, got-2.2, elo-2, sdha-1, cyc-2.1, phb-1, sod-2, tomm-20, vha-4, mrpl-39, bckd-1A, slc-25A10, vha-20, mrpl-58, tni-3, mrps-7, rpl-24,
C14B9.10, etfa-1, ndub-3, cex-2, Y32F6A.4, mrpl-2, unc-27, W04C9.2, haf-9, mtss-1, ndab-2, ech-5, ech-7, tufm-1, cox-6A, F09E5.3, rol-6, haf-4, aqp-7, lon-8, rps-19, har-1, zip-3, mai-2, manf-1,
rps-10, vha-1, F58F12.1, mrps-6, cpz-2, isp-1, C34C12.8, mrps-24, rpl-29, Y82E9BR.3, strt-10, cri-3, rps-5, lon-3, mev-1, mppa-1, grd-5, R07E4.3, Y57E12AL.6, elo-5, rps-15, ubq-2, atp-5, rpl-11.2, apy-1,
mrps-12, gas-1, nhx-2, rpl-34, aldo-1, swt-7, rpl-23A.1, act-3, cox-5B, ZK512.4, pfd-1, cuc-1, cox-7C, cpr-8, hpo-8, pfn-2, rps-7, abhd-3.2, cyc-1, rpl-31, rps-9, F37F2.2, spl-1, mrpl-11, bckd-1B,
R07E3.1, C45E5.1, tin-9.1, F45H10.2, cox-5A, Y22D7AL.10, rps-27A, rpl-14, B0250.5, F56B3.11, nduf-6, rps-8, mrps-18B, natb-1, tin-10, ndua-7, vha-17, col-128, sec-61.B, elo-6, nduf-7, asb-2, gsnl-1, sec-61.G, mdh-2,
art-1, mrpl-41, dpm-1, mrps-17, rpl-17, serp-1.2, mup-2, ldp-1, cpr-5, dlc-2, mrpl-47, ctsa-3.1, T02H6.11, timm-17B.1, ndus-8, hrg-4, mrpl-16, sel-9, F40A3.3, tnt-2, ddp-1, mlc-1, pfn-3, nduf-9, sdhd-1

Set: aerobic respiration (GO:0009060)
